increased circulating angiotensin II level
Mus musculus, Mouse Genome Informatics, Mammalian Phenotype annotations of single-gene genotypes

increased concentration in the blood of angiotensin II, a vasoactive octapeptide produced by the action of angiotensin-converting enzyme on angiotensin I; it acts directly on vascular smooth muscle as a potent vasoconstrictor, affects cardiac contractility and heart rate through its action on the sympathetic nervous system, and alters renal sodium and water absorption through its ability to stimulate the zona glomerulosa cells of the adrenal cortex to synthesize and secrete aldosterone

Identifier: MP:0031232
Synonyms: elevated circulating angiotensin II level
Parent terms: is a increased circulating hormone level; is a increased angiotensin II level; is a abnormal circulating angiotensin II level

Genes whose perturbation gives this phenotype (7):
- Ace2 (angiotensin converting enzyme 2): Ace2<tm1Cof>/Y PMID:16878172; Ace2<tm1Hira>/Y PMID:16505206; Ace2<tm1Pngr>/Ace2<tm1Pngr> PMID:16001071; 1 more
- Hras (Hras proto-oncogene, GTPase): Hras<tm2Xbr>/Hras<tm2Xbr> PMID:18483625
- Vdr (vitamin D (1,25-dihydroxyvitamin D3) receptor): Vdr<tm1Mbd>/Vdr<tm1Mbd> PMID:12122115
- Cyp11b2 (cytochrome P450, family 11, subfamily b, polypeptide 2): Cyp11b2<tm1Hsk>/Cyp11b2<tm1Hsk> PMID:15731365
- Samd1 (sterile alpha motif domain containing 1): Samd1<tm1Pfi>/Samd1<+> PMID:36810619
- Nr3c2 (nuclear receptor subfamily 3, group C, member 2): Nr3c2<tm1Gsc>/Nr3c2<tm1Gsc> PMID:9689096; Nr3c2<tm1Gsc>/Nr3c2<+> PMID:9689096
- Vav3 (vav guanine nucleotide exchange factor 3): Vav3<tm1Xrb>/Vav3<tm1Xrb> PMID:16767097
